GO term: phagophore assembly site
Species: Dictyostelium discoideum
Database: Gene Ontology annotations
Description: Punctate structures proximal to the endoplasmic reticulum which are the sites where the Atg machinery assembles upon autophagy induction.
Identifier: GO:0000407
Synonyms: PAS
Parent terms: is a cellular anatomical structure; part of cytoplasm
Child terms with annotated genes: phagophore assembly site membrane (16)
Aspect: cellular component
Evidence codes: IBA biological aspect of ancestor; IDA direct assay; IEA electronic annotation

Genes annotated directly (3):
- DDB_G0292076 (hypothetical protein): located in, IEA
- DDB_G0271880 (UPF0183 family protein): located in, IDA PMID:32116088
- atg7 (E1-like enzyme family protein): is active in, IBA | located in, IEA

Genes annotated directly: is active in, IBA (16):
atg17, DDB_G0269162, atg6A, atg9, DDB_G0278627, DDB_G0280813, atg10, atg6B, atg3, DDB_G0272949, atg1, DDB_G0288287, DDB_G0282057, DDB_G0277419, DDB_G0271538, pikE

Further genes annotated to more specific terms (10):
- DDB_G0279059 (mannose-6-phosphate receptor domain-containing protein)
- DDB_G0285767 (hypothetical protein)
- wdr45l (WD repeat domain phosphoinositide-interacting protein 3)
- atg5 (autophagy protein 5)
- rab1B (Rab GTPase)
- atg18 (WD repeat domain phosphoinositide-interacting family protein)
- atg12 (autophagy protein 12)
- DDB_G0286699 (hypothetical protein)
- tipD (autophagy protein 16)
- DDB_G0292610 (hypothetical protein)
